cannabinoid signaling pathway
Homo sapiens, Harmonizome dataset GO Biological Process Annotations 2025

The series of molecular signals generated as a consequence of a cannabinoid binding to a cell surface receptor. The pathway proceeds with the receptor transmitting the signal to a heterotrimeric G-protein complex and ends with regulation of a downstream cellular process, e.g. transcription. Cannabinoids are a class of diverse chemical compounds that include the endocannabinoids and the phytocannabinoids. (Gene Ontology, GO_0038171)

Link: http://amigo.geneontology.org/amigo/term/GO:0038171
Set type: biological process
Association: gene-biological process associations from curated gene annotations
Measurement: association by literature curation

Genes (2):
ALOX15B, PCDHA4
